# MSGN1 (mesogenin 1)

Organism: Homo sapiens
Source: ChEA3 tissue library, retina
Content: genes co-expressed with the factor in samples of this tissue

Co-expressed genes (300):
ADAMTSL2, RPRM, LRCOL1, LRRN2, SLC29A4, GSX2, SLC26A7, ARMC8P1, RPL37P15, CRISPLD1, PMEL, TMEM255A, TYR, CA4, CYP27A1, GSTP1, ESPNL, TPRN, SLC4A2, TSPAN10, SLC5A6, FZD8, CLDN19, PLTP, IGFALS,
FAAH, SCARB1, AMIGO3, ABCB9, DPP7, RAMP1, BAIAP2, PTK2B, PGAM2, BMF, MFRP, GDF1, CDH3, CSF1R, KLK11, CBX3P7, NUDT14, PPFIBP2, SLC30A10, DAAM2, TMEM151A, DIPK1A, SLC45A2, GPR143, ZNF511-PRAP1,
LHFPL6, CDKN1C, COL9A3, HACL2, ASPG, IL17RE, SFRP5, TMEM205, ERF, CERS1, LARGE2, CPZ, UNC13D, IL17RD, MYRF, OCA2, PLCD1, LGALS3BP, ACY1, SCAP, PRSS33, SARDH, PTH, TMEM98, NYX,
TMEM86A, PRMT6, ITPKB, SERPINF2, NAGLU, SLC19A1, LIPE, PDPN, ASAP3, KLHDC8B, TMEM51, CLDN3, HAND2, BTC, ACOX2, ABCA2, TCEA1P3, STX8P1, TTLL4, PIP5K1C, RAPSN, ST3GAL4, CYB5R2, SHISA5, SEMA4A,
AQP11, RP11-3K24.1, DGLUCY, SLC16A8, RENBP, PODNL1, CD276, MAN1C1, PRDM16, SLC35D3, TM7SF2, DMAC1, SLC2A1, SOSTDC1, TMEM139, SPNS1, PAK4, ATP13A1, TSPAN15, SIL1, AC090505.5, NPAS1, FOLR1, SMIM1, MMS19,
FCGRT, RGS14, DUSP4, ECHDC3, STIM1, KCNQ4, C17orf107, CHID1, CDO1, HLA-U, PLD5, IFNL3P1, CYP2W1, PHETA2, COL8A2, HIGD2A, DOK7, PSKH1, RDH5, COL9A2, TOM1, ATRAID, SLC16A14, VPS18, LDHAL6EP,
ABHD14B, PPP1R14A, TMEM64, CRB3, IFTAP, GPR78, PGR, TMEM109, SULF1, SLC24A5, GPAA1, PTGDS, AKT2, CLCN2, SPNS2, TNFRSF14, AC007325.2, TMEM125, ABHD4, ADAMTSL4, TRIM47, LCN10, ALG12, TMEM132A, DSC1,
TPD52L1, FLRT3, FAM178B, SOX10, LCN12, SMARCE1P5, BAIAP2L2, BMP7, AC005682.6, RFTN1, TSKU, ZMYND15, SSNA1, COQ8B, IDH2, CHADL, PTDSS2, TEX2, CA9, CST3, G6PC3, DIPK1B, FUOM, SNRPGP3, NANOS1,
SNTA1, ISOC2, INPP5K, LMF1, ELN, TSC22D4, CYTL1, MEIS3P2, ABCD1, CLIC6, CPVL, GULP1, RNF128, BBLN, TSPAN9, ALG3, ASB12, PYGM, SLC9B2, KATNA1, H2AC25, XXBAC-BPG181B23.6, CDHR5, RHBDD3, YIF1A,
ZDHHC4, TMEM147, SLC7A4, ENTPD8, PIGS, B4GALT3, SLC7A8, ASPSCR1, ADRA2C, RPS28P7, ATP5MC1P3, TEX264, AQP1, RTKN, AGTRAP, TMEM191A, REEP5, SCT, IL17REL, GTF3C2, FBLN2, ABR, DNAJC4, PRKCQ, CNPY3,
CCDC74A, ADAD2, SLC2A12, GAS2L1P1, FAM151A, CACFD1, MRPS18A, DGCR6L, ZNF853, GTF3A, EMILIN3, NCCRP1, FAM234A, PLEKHG6, FIS1, NHERF1, NLRX1, NTNG1, CTC-435M10.3, ANAPC2, GSTK1, AC093787.1, CNIH1, UPK3A, INTS9,
FAM174B, ADCK1, TXNDC11, GNPDA1, CARNS1, ZBED3, GLMP, CIC, PAK6, WDR81, GAA, FADS2, TREX1, COX4I2, THA1P, ALDH3B1, MON1A, TMEM191B, PRAP1, SMIM43, HSD17B2, CYB561D2, FUZ, GAL3ST2, MAN2A1
